# Progeroid syndrome, Petty type

Organism: Homo sapiens
Source: Orphanet rare diseases and associated genes

Progeroid syndrome, Petty type is a rare premature aging syndrome characterized by pre-and postnatal growth retardation, a congenital premature-aged appearance with distinctive craniofacial dysmorphism (wide calvaria with large open anterior fontanel and wide metopic suture, broad forehead, small face, micrognathia), markedly diminished subcutaneous fat, cutis laxa and wrinkled skin, without delay in psychomotor development. Scant, brittle hair, hypoplastic nails and delayed, abnormal dentition, as well as hypoplastic distal phalanges, umbilical hernia and eye abnormalities (myopia/hyperopia, strabismus), are also commonly associated.

Associated genes (1):
- SLC25A24 (solute carrier family 25 member 24): disease-causing germline mutation(s), PMID:29100094

Identifier: ORPHA:2963
Parent terms: is a Fontaine progeroid syndrome
